Relations of Homo sapiens NT5C2 in curated interaction databases, through Pathway Commons

NT5C2 interacts with ADNP (BioGRID) [PMID 35831314]; ADSL (BioGRID) [PMID 22863883]; AGR2 (BioGRID) [PMID 30575818]; AHCYL1 (BioGRID) [PMID 35831314]; API5 (BioGRID) [PMID 22863883]; ARHGAP23 (IntAct/BioGRID) [PMID 32203420]; ARHGAP36 (IntAct/BioGRID) [PMID 32203420]; ARID4B (BioGRID) [PMID 35831314]; ASB2 (BioGRID) [PMID 24337577]; ATG16L1 (BioGRID) [PMID 37689310]; ATP5PO (IntAct/BioGRID) [PMID 25416956]; BTF3L4 (BioGRID) [PMID 22863883]; C10orf88 (BioGRID) [PMID 33961781]; CALM1 (BioGRID) [PMID 15840729]; CALM2 (BioGRID) [PMID 15840729]; CALM3 (BioGRID) [PMID 15840729]; CAVIN1 (BioGRID) [PMID 35831314]; CEP19 (IntAct/BioGRID) [PMID 26638075]; CMTR1 (BioGRID) [PMID 30320910]; COPS2 (BioGRID) [PMID 35831314]; COPS3 (BioGRID) [PMID 35831314]; COPS4 (BioGRID) [PMID 35831314]; COPS5 (BioGRID) [PMID 35831314]; COPS6 (BioGRID) [PMID 35831314]; DDX39A (BioGRID) [PMID 32393512].
NT5C2 interacts with DNAJA1 (BioGRID) [PMID 35831314]; DNAJB6 (BioGRID) [PMID 33961781]; DRG2 (BioGRID) [PMID 22863883]; DUSP3 (BioGRID) [PMID 27432908]; EEF1D (BioGRID) [PMID 35831314]; EFTUD2 (BioGRID) [PMID 35831314]; EHD4 (BioGRID) [PMID 22863883]; ELF4 (IntAct/BioGRID) [PMID 35140242]; EMC4 (BioGRID) [PMID 27342126]; EPB41L5 (BioGRID) [PMID 33961781]; ESR1 (BioGRID) [PMID 33731348]; FAM133A (BioGRID) [PMID 33961781]; FBF1 (IntAct/BioGRID) [PMID 26638075]; FXR2 (IntAct/BioGRID/HPRD) [PMID 16189514, 19060904]; GLYCTK (IntAct/BioGRID) [PMID 32296183]; GNPDA1 (BioGRID) [PMID 22863883]; GTF3C3 (BioGRID) [PMID 35831314]; HERC4 (BioGRID) [PMID 22863883]; HNRNPH1 (BioGRID) [PMID 26760575]; HNRNPL (BioGRID) [PMID 28611215]; HSPBP1 (IntAct/BioGRID) [PMID 26186194, 28514442, 33961781]; HUWE1 (BioGRID) [PMID 35831314]; KIF21A (BioGRID) [PMID 35831314]; KIFBP (BioGRID) [PMID 35831314]; KPNA3 (BioGRID) [PMID 35831314].
NT5C2 interacts with KPNA6 (BioGRID) [PMID 35831314]; KPNB1 (BioGRID) [PMID 35831314]; MACROH2A1 (BioGRID) [PMID 35831314]; MAP1B (BioGRID) [PMID 35831314]; MAP2K1 (IntAct/BioGRID) [PMID 31980649]; MAPT (IntAct) [PMID 35063084]; MOB1B (IntAct/BioGRID) [PMID 25416956]; MOB3B (IntAct/BioGRID/HPRD) [PMID 16189514, 19060904]; MOB3C (IntAct/BioGRID) [PMID 25416956]; NHLRC2 (BioGRID) [PMID 30397336]; NME7 (IntAct/BioGRID/HPRD) [PMID 16189514, 25416956]; NOC4L (IntAct/BioGRID/HPRD) [PMID 16189514]; NTNG1 (BioGRID) [PMID 33961781]; NTRK1 (BioGRID) [PMID 25921289]; NUDT18 (IntAct/BioGRID/HPRD) [PMID 16189514, 19060904]; PFKP (BioGRID) [PMID 35831314]; POU2F1 (BioGRID) [PMID 27465491]; PPM1A (BioGRID) [PMID 24981860]; PPP6R3 (BioGRID) [PMID 35831314]; PRDM4 (IntAct/BioGRID) [PMID 24981860]; PREX2 (IntAct/BioGRID) [PMID 32203420]; PRKN (BioGRID) [PMID 35256949, 35509820]; PRPF8 (BioGRID) [PMID 35831314]; PSMD14 (BioGRID) [PMID 30745168]; PTGES3 (BioGRID) [PMID 26344197].
NT5C2 interacts with RAD23A (BioGRID) [PMID 22863883]; RPL11 (BioGRID) [PMID 35831314]; RPLP1 (BioGRID) [PMID 35831314]; RPS19 (BioGRID) [PMID 35831314]; RRP8 (BioGRID) [PMID 33961781]; SDCBP (IntAct/BioGRID) [PMID 25416956]; SIN3A (BioGRID) [PMID 35831314]; SNRNP200 (BioGRID) [PMID 35831314]; SNX15 (IntAct/BioGRID) [PMID 28514442, 33961781]; SNX27 (BioGRID) [PMID 34315543]; SQSTM1 (BioGRID) [PMID 33545068]; SURF6 (BioGRID) [PMID 33961781]; SZRD1 (BioGRID) [PMID 22863883]; THRAP3 (BioGRID) [PMID 35831314]; TNPO1 (BioGRID) [PMID 35831314]; TP53 (IntAct) [PMID 22653443]; TRIM25 (BioGRID) [PMID 29117863]; TRIM67 (BioGRID) [PMID 36215168]; TUBB4B (BioGRID) [PMID 35831314]; UBR4 (BioGRID) [PMID 35831314]; USP5 (BioGRID) [PMID 22863883]; USP9X (BioGRID) [PMID 35831314]; VARS1 (BioGRID) [PMID 35831314]; WARS1 (BioGRID) [PMID 22863883]; WDTC1 (BioGRID) [PMID 37689310].
NT5C2 interacts with WIF1 (BioGRID) [PMID 33961781]; XRCC4 (BioGRID) [PMID 35831314]; YWHAE (BioGRID) [PMID 23472066]; ZBTB24 (BioGRID) [PMID 33961781]; ZNF598 (BioGRID) [PMID 28685749]; ZRANB1 (BioGRID) [PMID 35944360].